Gene list: IMGN-388
Species: Homo sapiens
Database: Harmonizome dataset DGIdb Drug Targets 2026
Link: https://dgidb.org/results?searchType=drug&searchTerms=IMGN-388
Set type: drug
Association: protein-drug associations by data aggregation and curation
Measurement: association by data aggregation

Genes (16):
ITGAV, TUBB2B, TUBA3E, TUBA3C, TUBB4A, TUBA4A, TUBB3, TUBB6, TUBB8, TUBA1B, TUBA1C, TUBB4B, TUBA1A, TUBB2A, TUBB1, TUBB
